Organism: Rattus norvegicus
Source: Reactome, Enrichment Map gene sets
Note: members projected from human orthologs

Genes (187):
Pnn Polr2d Lsm2 Crnkl1 Srsf11 Rbm25l1 Hnrnph2 Ctnnbl1 Sde2 Gpatch1 Aqr Srsf19 Lsm7 Gtf2f1 Xab2 Alyref Snrnp200 Pqbp1 Polr2j Wbp11 Srsf3 Snrnp70 Sf3b2 Srsf7 Mtrex
Tcerg1 Prpf3 Cherp Wbp4 Nsrp1 Ybx1 Srsf5 Ddx46 Prpf38a Srrt Bcas2 Cactin Ppil2 Ppil1 Sap18 Snrpa Rnps1 Hnrnpc Yju2 Dhx8 Hnrnpk Hnrnpd Srsf1 Ppwd1 Rbm22
Fus Luc7l3 Smndc1 Casc3 Ddx23 Rbm17 Rbmx AC109542.1 Ppih Polr2a Rbm39 Ddx5 Sf3b4 Snrpe Lsm6 U2af1l4 Pcbp2 Srsf2 Eif4a3 Hspa8 Prpf40a Sf3b1 Usp39 LOC120098305 Polr2e
Srsf10 Prpf8 Snrpg Polr2g Hnrnph1 Bud13 Rbm7 Snrpn Ik Snw1 Hnrnpu Snrpc Ccdc12 Magoh Sart1 Polr2i Prpf31 Polr2f Ppil3 Sf3a2 Pcbp1 Rbm10 Ncbp2 Tra2b Fam50a
Zmat2 Lsm3 Smu1 Srsf12 Cwc22 Ppil4 Prkrip1 Phf5a Cdc5l U2af2 Eftud2 Sf3b5 Prpf4b Rbm42 Slu7 Lsm5 U2surp Polr2c U2af1 Cwc25 Rbm25 Hnrnpl Prpf4 Snrpf Magohb
Sugp1 Hnrnpr-ps2 Isy1 Ncbp1 Snrnp27 Mfap1al1 Srrm1 Snrpb Cwc15 Ddx42 Snrpd1 Prpf6 Dhx15 Snrpd2 Rbm8a Snrpd3 Ubl5 Htatsf1 Hnrnpf Srsf9 Hnrnpa1 Polr2b Srrm2 Rbmx2 Ddx39b
Ddx41 Leng1 Lsm8 Ptbp1 Cdc40 Hnrnpa2b1 Dhx38 Bud31 Rbm5 Sf3a1 Sf3b3 Dhx35 Snrpa1 Puf60 Prpf19 Nkap Upf3b Plrg1 Syf2 Prpf18 Wdr70 Hnrnpr C3h9orf78 Gtf2f2 Zfp830
Steep1 LOC100911361 Sf1 Lsm4 Snrnp40 Prcc Fam32a Snu13 Snip1 Acin1 Sf3a3 Dhx9

Pathway: pre-mRNA splicing
Identifier: R-RNO-72163.1
